GO term: nuclear-transcribed mRNA catabolic process, 3'-5' exonucleolytic nonsense-mediated decay
Species: Arabidopsis thaliana
Database: Gene Ontology annotations
Description: The chemical reactions and pathways resulting in the breakdown of the nuclear-transcribed mRNA transcript body of an mRNA in which an amino-acid codon has changed to a nonsense codon; occurs when the 3' end is not protected by a 3'-poly(A) tail; degradation proceeds in the 3' to 5' direction.
Identifier: GO:0070478
Synonyms: 3'-5' NMD; 3'-5' nonsense-mediated decay; 3'-5' nonsense-mediated mRNA decay; nuclear-transcribed mRNA breakdown, 3'-5' exonucleolytic nonsense-mediated decay; nuclear-transcribed mRNA catabolism, 3'-5' exonucleolytic nonsense-mediated decay; nuclear-transcribed mRNA degradation, 3'-5' exonucleolytic nonsense-mediated decay
Parent terms: is a nuclear-transcribed mRNA catabolic process, nonsense-mediated decay
Aspect: biological process
Evidence codes: IBA biological aspect of ancestor; IMP mutant phenotype

Genes annotated directly (2):
- AT1G76630 (Tetratricopeptide repeat (TPR)-like superfamily protein): involved in, IMP PMID:22511887
- AT3G46960 (RNA helicase, ATP-dependent, SK12/DOB1 protein): involved in, IMP PMID:22511887; IBA
